Organism: Homo sapiens
Source: Gene Ontology annotations
Aspect: cellular component
Evidence codes: IDA direct assay; IEA electronic annotation; IMP mutant phenotype; IPI physical interaction

Genes annotated directly (13):
- FAP (fibroblast activation protein alpha): part of, IMP PMID:9065413
- USP7: part of, IPI PMID:24144979
- USP12: part of, IPI PMID:20147737; IEA
- TRIM27 (tripartite motif containing 27): part of, IPI PMID:24144979
- USP46: part of, IPI PMID:31632687; IEA
- TPSAB1 (tryptase alpha/beta 1): part of, IPI PMID:29661938
- TPSB2 (tryptase beta 2): part of, IPI PMID:22264487
- WDR20 (WD repeat domain 20): part of, IPI PMID:20147737; IPI PMID:31632687
- ERAP2 (endoplasmic reticulum aminopeptidase 2): part of, IDA PMID:15908954; IEA
- WDR48 (WD repeat domain 48): part of, IPI PMID:20147737; IPI PMID:31632687; IPI PMID:33795880
- ERAP1 (endoplasmic reticulum aminopeptidase 1): part of, IDA PMID:15908954; IEA
- USP1: part of, IPI PMID:33795880
- DMWD (DM1 locus, WD repeat containing): part of, IPI PMID:20147737

Further genes annotated to more specific terms (141):
- ADRM1 (ADRM1 26S proteasome ubiquitin receptor)
- AFG3L2
- ATXN7 (ataxin 7)
- ATXN7L3 (ataxin 7 like 3)
- C3 (complement C3)
- CAPN2 (calpain 2)
- CAPNS1 (calpain small subunit 1)
- CAPNS2 (calpain small subunit 2)
- CASP1 (caspase 1)
- CASP2 (caspase 2)
- CASP3 (caspase 3)
- CASP6 (caspase 6)
- CASP7 (caspase 7)
- CASP8 (caspase 8)
- CASP9 (caspase 9)
- CFH (complement factor H)
- CFI (complement factor I)
- CFLAR (CASP8 and FADD like apoptosis regulator)
- COLEC10 (collectin subfamily member 10)
- COLEC11 (collectin subfamily member 11)
- CRADD (CARD and death domain containing adaptor protein)
- DNAJB2 (DnaJ heat shock protein family (Hsp40) member B2)
- ENY2 (ENY2 transcription and export complex 2 subunit)
- ESPL1 (extra spindle pole bodies like 1, separase)
- F10 (coagulation factor X)
- F11 (coagulation factor XI)
- F12 (coagulation factor XII)
- F2 (coagulation factor II, thrombin)
- F3 (coagulation factor III, tissue factor)
- F5 (coagulation factor V)
- F7 (coagulation factor VII)
- F8 (coagulation factor VIII)
- F9 (coagulation factor IX)
- FADD (Fas associated via death domain)
- FCN1 (ficolin 1)
- FCN2 (ficolin 2)
- FCN3 (ficolin 3)
- GPAA1 (glycosylphosphatidylinositol anchor attachment 1)
- HSPB1 (heat shock protein family B (small) member 1)
- HTRA2
- IDE (insulin degrading enzyme)
- IMMP1L
- IMMP2L
- KAT2A (lysine acetyltransferase 2A)
- KAT2B (lysine acetyltransferase 2B)
- KLKB1 (kallikrein B1)
- MASP1 (MBL associated serine protease 1)
- MASP2 (MBL associated serine protease 2)
- MBL2 (mannose binding lectin 2)
- PAAF1 (proteasomal ATPase associated factor 1)
- PIDD1 (p53-induced death domain protein 1)
- PIGK (phosphatidylinositol glycan anchor biosynthesis class K)
- PIGS (phosphatidylinositol glycan anchor biosynthesis class S)
- PIGT (phosphatidylinositol glycan anchor biosynthesis class T)
- PIGU (phosphatidylinositol glycan anchor biosynthesis class U)
- PLAU (plasminogen activator, urokinase)
- PLAUR (plasminogen activator, urokinase receptor)
- PMPCA
- PMPCB
- PRICKLE1 (prickle planar cell polarity protein 1)
- PROC (protein C, inactivator of coagulation factors Va and VIIIa)
- PSMA1 (proteasome 20S subunit alpha 1)
- PSMA2 (proteasome 20S subunit alpha 2)
- PSMA3 (proteasome 20S subunit alpha 3)
- PSMA4 (proteasome 20S subunit alpha 4)
- PSMA5 (proteasome 20S subunit alpha 5)
- PSMA6 (proteasome 20S subunit alpha 6)
- PSMA7 (proteasome 20S subunit alpha 7)
- PSMA8 (proteasome 20S subunit alpha 8)
- PSMB1 (proteasome 20S subunit beta 1)
- PSMB10 (proteasome 20S subunit beta 10)
- PSMB11 (proteasome subunit beta 11)
- PSMB2 (proteasome 20S subunit beta 2)
- PSMB3 (proteasome 20S subunit beta 3)
- PSMB4 (proteasome 20S subunit beta 4)
- PSMB5 (proteasome 20S subunit beta 5)
- PSMB6 (proteasome 20S subunit beta 6)
- PSMB7 (proteasome 20S subunit beta 7)
- PSMB8 (proteasome 20S subunit beta 8)
- PSMB9 (proteasome 20S subunit beta 9)
- PSMC1 (proteasome 26S subunit, ATPase 1)
- PSMC2 (proteasome 26S subunit, ATPase 2)
- PSMC3 (proteasome 26S subunit, ATPase 3)
- PSMC4 (proteasome 26S subunit, ATPase 4)
- PSMC5 (proteasome 26S subunit, ATPase 5)
- PSMC6 (proteasome 26S subunit, ATPase 6)
- PSMD1 (proteasome 26S subunit, non-ATPase 1)
- PSMD10 (proteasome 26S subunit, non-ATPase 10)
- PSMD11 (proteasome 26S subunit, non-ATPase 11)
- PSMD12 (proteasome 26S subunit, non-ATPase 12)
- PSMD13 (proteasome 26S subunit, non-ATPase 13)
- PSMD14 (proteasome 26S subunit, non-ATPase 14)
- PSMD2 (proteasome 26S subunit ubiquitin receptor, non-ATPase 2)
- PSMD3 (proteasome 26S subunit, non-ATPase 3)
- PSMD4 (proteasome 26S subunit ubiquitin receptor, non-ATPase 4)
- PSMD5 (proteasome 26S subunit, non-ATPase 5)
- PSMD6 (proteasome 26S subunit, non-ATPase 6)
- PSMD7 (proteasome 26S subunit, non-ATPase 7)
- PSMD8 (proteasome 26S subunit, non-ATPase 8)
- PSMD9 (proteasome 26S subunit, non-ATPase 9)
- PSME1 (proteasome activator subunit 1)
- PSME2 (proteasome activator subunit 2)
- PSME3 (proteasome activator subunit 3)
- PSME4 (proteasome activator subunit 4)
- PSMF1 (proteasome inhibitor subunit 1)
- PTTG1 (PTTG1 regulator of sister chromatid separation, securin)
- SEC11A
- SEC11B
- SEC11C
- SEM1 (SEM1 26S proteasome subunit)
- SF3B3 (splicing factor 3b subunit 3)
- SF3B5 (splicing factor 3b subunit 5)
- SGF29 (SAGA complex associated factor 29)
- SPCS1
- SPCS2
- SPCS3
- SPG7
- SUPT20H (SPT20 homolog, SAGA complex component)
- SUPT20HL1 (SUPT20H like 1)
- SUPT20HL2 (SUPT20H like 2)
- SUPT3H (SPT3 homolog, SAGA and STAGA complex component)
- SUPT7L (SPT7 like, STAGA complex subunit gamma)
- TADA1 (transcriptional adaptor 1)
- TADA2A (transcriptional adaptor 2A)
- TADA2B (transcriptional adaptor 2B)
- TADA3 (transcriptional adaptor 3)
- TAF10 (TATA-box binding protein associated factor 10)
- TAF12 (TATA-box binding protein associated factor 12)
- TAF5L (TATA-box binding protein associated factor 5 like)
- TAF6 (TATA-box binding protein associated factor 6)
- TAF6L (TATA-box binding protein associated factor 6 like)
- TAF9 (TATA-box binding protein associated factor 9)
- THBD (thrombomodulin)
- TRRAP (transformation/transcription domain associated protein)
- UBQLN4 (ubiquilin 4)
- UBR1 (ubiquitin protein ligase E3 component n-recognin 1)
- UQCRC1 (ubiquinol-cytochrome c reductase core protein 1)
- USP22
- VCP (valosin containing protein)
- ZFAND2A (zinc finger AN1-type containing 2A)
- ZFAND2B (zinc finger AN1-type containing 2B)

GO term: peptidase complex
A protein complex which is capable of peptidase activity.
Identifier: GO:1905368
Synonyms: protease complex
Parent terms: is a catalytic complex
Child terms with annotated genes: SAGA complex (25); m-AAA complex (2); serine-type peptidase complex (34); endopeptidase complex (114)
